# Congenital Anosmia

Organism: Mus musculus
Source: Rat Genome Database disease ontology annotations
Evidence codes: IAGP association of genotype and phenotype

Genes annotated directly (1):
- Cep290 (centrosomal protein 290): IAGP PMID:17898177

Further genes annotated to more specific terms (1):
Ndnf

Identifier: DOID:9000378
Synonyms: ANIC; Isolated congenital anosmia
Parent terms: is a Anosmia
Child terms with annotated genes: Hypogonadotropic Hypogonadism 25 with Anosmia (1)
